# cytoskeletal protein binding

Organism: Macaca mulatta
Source: Gene Ontology annotations
Aspect: molecular function
Further genes annotated only to more specific terms: 770
Evidence codes: IBA biological aspect of ancestor; IEA electronic annotation; ISS sequence or structural similarity

Binding to a protein component of a cytoskeleton (actin, microtubule, or intermediate filament cytoskeleton).

Genes annotated directly (2):
- ANK3 (ankyrin 3): enables, IBA
- NEBL (nebulette): enables, IEA; ISS

Genes annotated directly: enables, IEA (42):
ACTN2, ALDOA, ALDOB, ALDOC, ANXA2, CORO1A, DES, DIAPH3, DLG5, EPB41, EPB41L1, EPB41L2, EPB41L3, EPB41L4A, EPB41L4B, EPB41L5, EZR, FABP3, FARP1, FARP2, FLNC, FRMD3, FRMD4B, FRMD5, FRMD7,
KRT2, LDB3, LIN7C, MSN, MYLIP, MYPN, NF2, PACSIN1, PACSIN3, PDLIM3, PKD2, PKD2L1, PTPN3, PTPN4, RDX, SLC8A1, TOR1AIP1

Identifier: GO:0008092
Parent terms: is a protein binding
Child terms with annotated genes: actin binding (340); tropomyosin binding (14); tubulin binding (344); myosin binding (58); vinculin binding (12); kinesin binding (33); troponin C binding (4); ankyrin binding (15); spectrin binding (19); filamin binding (11); troponin I binding (4); troponin T binding (3); titin binding (6); telethonin binding (4); dynactin binding (11); actinin binding (29); tau protein binding (12); FATZ binding (2); talin binding (1)
